GO term: histone H4 reader activity
Species: Gallus gallus
Database: Gene Ontology annotations
Description: A histone reader that specifically binds either to an unmodified histone H4 or a form modified by a post-translational modification on a specific residue. The most common PTMs on histones are methylation, acetylation and phosphorylation.
Identifier: GO:0140008
Parent terms: is a histone reader activity
Child terms with annotated genes: histone H4K20me2 reader activity (5); histone H4K12ac reader activity (1); histone H4K5ac reader activity (1); histone H4K16ac reader activity (2); histone H4K20me1 reader activity (3); histone H4K20me3 reader activity (1)
Aspect: molecular function
Evidence codes: IBA biological aspect of ancestor; IEA electronic annotation

Genes annotated directly (2):
- THAP8 (THAP domain containing 8): enables, IEA
- TDRD3 (tudor domain containing 3): enables, IBA; IEA

Further genes annotated to more specific terms (11):
- DPF2 (double PHD fingers 2)
- TP53BP1 (tumor protein p53 binding protein 1)
- MSL3 (MSL complex subunit 3)
- L3MBTL1 (L3MBTL histone methyl-lysine binding protein 1)
- NCAPD3 (non-SMC condensin II complex subunit D3)
- BRD2 (bromodomain containing 2)
- PWP1 (PWP1 homolog, endonuclein)
- L3MBTL2 (L3MBTL histone methyl-lysine binding protein 2)
- KDM4A (lysine demethylase 4A)
- TTLL12 (tubulin tyrosine ligase like 12)
- NCAPG2 (non-SMC condensin II complex subunit G2)
